# chromosome 5q12 deletion syndrome

Organism: Homo sapiens
Source: GenCC gene-disease validity submissions

Genes (1):
- PDE4D (phosphodiesterase 4D): supportive (unknown, Orphanet) PMID:24203977

Identifier: MONDO:0014298
